lipase deficiency, combined
Homo sapiens, GenCC gene-disease validity submissions

Identifier: MONDO:0009527

Genes (1):
- LMF1 (lipase maturation factor 1): moderate (autosomal recessive, Ambry Genetics); strong (autosomal recessive, Genomics England PanelApp); strong (autosomal recessive, Labcorp Genetics (formerly Invitae)) PMID:17994020 PMID:19820022; supportive (autosomal recessive, Orphanet) PMID:25732519 PMID:29980054; 1 more
